Organism: Xenopus tropicalis
Source: Alliance of Genome Resources disease annotations
Evidence codes: IEA electronic annotation

Associated genes (3):
- clcn3 (chloride channel, voltage-sensitive 3): implicated via orthology, IEA based on GEF1 (Sce)
- clcn4 (chloride channel, voltage-sensitive 4): implicated via orthology, IEA based on GEF1 (Sce)
- clcn5 (chloride channel, voltage-sensitive 5): implicated via orthology, IEA based on Clcn5 (Mmu), GEF1 (Sce)

Further genes annotated to more specific terms (1):
ocrl

Disease: Dent disease
A renal tubular transport disease that is characterized by tubular proteinuria, hypercalciuria, calcium nephrolithiasis, nephrocalcinosis and chronic kidney failure.
Identifier: DOID:0050699
Synonyms: Dent's disease; X-linked hypercalciuric nephrocalcinosis
Parent terms: is a X-linked recessive disease; is a renal tubular transport disease; is a nephrolithiasis
Child terms with annotated genes: Dent disease 1 (1); Dent disease 2 (1); low molecular weight proteinuria with hypercalciuric nephrocalcinosis (3)
